MP_ABNORMAL_OSTEOCYTE_LACUNOCANALICULAR_SYSTEM_MORPHOLOGY
Mus musculus, MSigDB 2026.2.Mm, Mammalian Phenotype Ontology

any structural anomaly of the large network intercommunicating the lacunae and canaliculi which contain the osteocytes and their cytoplasmic processes within the mineralized bone matrix

Exact source: MP:0030485

Members (19):
- Dmp1 (dentin matrix protein 1)
- Csf1 (colony stimulating factor 1 (macrophage))
- Mbtps2 (membrane-bound transcription factor peptidase, site 2)
- Dspp (dentin sialophosphoprotein)
- Col1a1 (collagen, type I, alpha 1)
- Ifngr1 (interferon gamma receptor 1)
- Sost (sclerostin)
- Fndc5 (fibronectin type III domain containing 5)
- Notch3 (notch 3)
- Lrp4 (low density lipoprotein receptor-related protein 4)
- Naca (nascent polypeptide-associated complex alpha polypeptide)
- Col1a2 (collagen, type I, alpha 2)
- Phex (phosphate regulating endopeptidase homolog, X-linked)
- Csf1r (colony stimulating factor 1 receptor)
- Gja1 (gap junction protein, alpha 1)
- Gnptab (N-acetylglucosamine-1-phosphate transferase, alpha and beta subunits)
- Cxxc5 (CXXC finger 5)
- Suco (SUN domain containing ossification factor)
- Klf10 (Kruppel-like transcription factor 10)
